Transcription factor: POU2F3 (POU class 2 homeobox 3)
Species: Homo sapiens
Database: TFLink, small- and large-scale evidence

Targets (2):
- SPRR2A (small proline rich protein 2A)
- CDK11B (cyclin dependent kinase 11B)
